Organism: Rattus norvegicus
Source: Gene Ontology annotations
Aspect: biological process
Evidence codes: ISO sequence orthology

Genes annotated directly (1):
- Ugt2a1 (UDP glucuronosyltransferase family 2 member A1): involved in, ISO

Further genes annotated to more specific terms (6):
C4bpb, Ptafr, Gpx2, C4bpa, Reg3g, Gpx1

GO term: response to symbiont
Any process that results in a change in state or activity of a cell or an organism (in terms of movement, secretion, enzyme production, gene expression, etc.) as a result of a stimulus from a symbiont, an organism living with an organism of a different species in close physical association. The symbiont is defined as the smaller of the organisms involved in a symbiotic interaction.
Identifier: GO:0009608
Parent terms: is a response to other organism
Child terms with annotated genes: response to symbiotic bacterium (6)
